ACTN2 (Homo sapiens): relations recorded in MSigDB transcription factor motif sets

ACTN2 has its expression controlled by HOXA9; HSF1; HSF2; MEIS1; SMAD3; TCF3.